Mitochondrial trifunctional protein deficiency
Homo sapiens, Enrichr library Rare Diseases AutoRIF Gene Lists

Set type: genes associated with a disease
Resource: https://amp.pharm.mssm.edu/geneshot/

Genes (14):
ACADVL, APOC3, C5, C6, C7, C9, CA2, HADHA, HADHB, INHA, LCT, MTHFD1, PTGS2, TG
